Organism: Danio rerio
Source: FishEnrichr library Anatomy GeneRIF Predicted zscore
Set type: genes predicted for the term from their co-expression with genes already linked to it

Genes (43):
myh7, smtnl2, vgll4b, wwtr1, ltbp3, nkx2-5, rock2a, mef2ca, heg1, gpib, gata4, dtnba, dusp6, tgfb2, cdh5, kank2, nppa, meis1b, rnf207b, adgra2, mustn1b, myo1ea, hspb7, trpv4, myh10,
actc2, tbx5a, alcama, aqp8a.1, thpo, tgfb3, cdh2, myo1cb, cav1, popdc2, zeb1b, notch1b, egfl7, epas1b, kcnh6a, angptl2b, nppb, itga5

Set: atrioventricular canal
